# Ankle pain

Organism: Homo sapiens
Source: Human Phenotype Ontology gene annotations

An unpleasant sensation characterized by physical discomfort (such as pricking, throbbing, or aching) localized to the ankle.

Genes with this phenotype in their diseases (6):
- COL11A1 (collagen type XI alpha 1 chain): Stickler syndrome type 2 (OMIM:604841, 1/1)
- COMP (cartilage oligomeric matrix protein): Multiple epiphyseal dysplasia type 1 (ORPHA:93308, occasional); multiple epiphyseal dysplasia type 1 (OMIM:132400, 1/1)
- HYAL1 (hyaluronidase 1): mucopolysaccharidosis type 9 (OMIM:601492, 1/3)
- LEMD3 (LEM domain containing 3): Isolated osteopoikilosis (ORPHA:166119, occasional)
- MAFB (MAF bZIP transcription factor B): multicentric carpo-tarsal osteolysis with or without nephropathy (OMIM:166300, 9/9)
- MATN3 (matrilin 3): Multiple epiphyseal dysplasia type 5 (ORPHA:93311, occasional)

Identifier: HP:0030840
Parent terms: is a Lower limb pain
